Organism: Homo sapiens
Source: ScType database
Tissue: Lung

Expressed markers (18):
APPL2, ATP5MK, CCDC17, CCDC181, CCDC39, CIMAP1B, CYP2S1, DRC12, FAM161A, FOXJ1, LRRC23, SCGB1A1, SEC14L3, SNTN, STK11, TMEM212, TSPAN19, TUBB4B

Cell type: Ciliated cells, Lung
